# Testicular Teratoma

Organism: Rattus norvegicus
Source: Rat Genome Database disease ontology annotations
Evidence codes: ISO sequence orthology

Genes annotated directly (1):
- Med12 (mediator complex subunit 12): ISO from ClinVar PMID:25741868

Identifier: DOID:9005592
Parent terms: is a teratoma; is a Testicular Neoplasms
